Organism: Schizosaccharomyces pombe
Source: PomBase single-locus phenotype annotations

Genes whose perturbation gives this phenotype (1):
- hmt2 (sulfide-quinone oxidoreductase): hmt2-E396K (amino_acid_mutation, Not assayed or wild type, Enzyme assay data) PMID:10224084

Phenotype: decreased sulfide:quinone oxidoreductase activity
A molecular function phenotype in which the observed rate of sulfide:quinone oxidoreductase activity is decreased.
Identifier: FYPO:0001416
Synonyms: decreased sulfide-quinone reductase activity; decreased sulfide:quinone reductase activity; decreased sulphide:quinone oxidoreductase activity; reduced sulfide:quinone oxidoreductase activity
Parent terms: is a decreased catalytic activity; is a abnormal sulfide:quinone oxidoreductase activity
